magnocellular diagonal band nucleus
Mus musculus (genes given as human orthologs), Harmonizome dataset Allen Brain Atlas Adult Mouse Brain Tissue Gene Expression Profiles

Set type: tissue
Association: gene-tissue associations by differential expression of gene across tissues
Measurement: gene expression by in situ hybridization

High expression (534):
TCERG1, SLC1A7, PIRT, PPIF, WDPCP, TMEM81, TMEM65, NUAK1, PLEC, PTF1A, MTERF1, GPR152, CKLF, NR1I3, EYA2, CDC73, AIFM1, C2CD3, SLC25A53, SSTR1, YRDC, CNFN, KIZ, PAPOLB, PDGFRL,
TRIQK, ZWINT, FSTL5, PBLD, TMEM213, ELFN1, RAD54L2, DPEP3, TIMMDC1, PABPC1L, DISC1, SDHC, CLDN8, MRO, CGAS, CDKL4, MIP, NDC1, RAB3B, SOX21, LCK, DCAF17, SMC5, UQCRC1, PRELID3B,
NUSAP1, NDUFV2, LHX6, TUBGCP5, EEFSEC, MOB3C, SLCO4C1, TMEM45A, CENATAC, COX7A2L, SLC1A5, INSYN2A, MRPL44, MRPS16, BROX, CMTM7, NRXN1, SLC22A24, PGAP6, FAM20A, NANOS1, TCP1, PHF12, MRPL36, PCDHGA7,
ACSL5, ISG20L2, EFHC1, STAR, SLITRK4, PGM5, MEGF11, PTGIS, SH2B2, CUZD1, ARFGAP2, DEUP1, CPPED1, IL17A, FKBP14, SV2A, SOX15, TDRD3, B4GALT2, DHRS1, CNNM3, UGT2B10, PARM1, GBX1, CNTN1,
SNX20, CCRL2, IGFBP1, RPL21, ACAP3, GMNN, ZNF471, FIS1, GAL3ST4, IL2RG, PRELID1, KLHL31, ARV1, CEND1, ARX, ANGEL1, NR2F2, MRPL52, CENPT, EMID1, CENPE, MANEA, HIRIP3, MAGI3, PPP2CA,
MYO1G, BEX1, AFG1L, MN1, ATXN10, AURKB, CFAP96, LRP2BP, WDR5, RMND1, ALOX5, AK1, ARL16, RIOK2, TAP2, TOR1B, CSAD, ATP5PD, MRPS33, TKT, NDRG4, CHMP1A, ARMC7, ZFP42, TMC5,
RAD17, NSMCE2, CD200R1, RRP36, HAS1, CYP3A7, OSTM1, ENTPD1, SCRG1, EIF6, ZSWIM1, KLHL5, CFAP77, PPWD1, SLX4, RPL7A, UAP1, PAX1, CD2, KIF3A, SNCB, ZBTB39, SPATA13, DNAI1, EIF4ENIF1,
AGK, COPS8, IFFO2, HYAL3, ERI2, SCO1, NDUFAF4, WNT11, ADRA1A, SFTPD, ZBTB37, CYP27B1, SLC44A4, PQBP1, SYTL1, YIPF4, TSGA10IP, RSPO4, SMARCD3, TRAPPC2L, MSRB1, SYNGR3, GTF2H4, HOXB1, ELMO1,
SKIDA1, PAFAH1B2, BHLHA15, TGFBR2, PIF1, ZNF770, RAD51AP1, NR2C2AP, NGF, KLRD1, SUGT1, CFAP206, SLC25A32, TRIM26, ERO1A, OCM, MAGT1, SERPINA1, CDO1, KLB, EHF, TOMM6, ODAPH, PGD, CCDC59,
IAPP, C8A, CAPN5, PRR15L, HINFP, SLC25A26, MRPL27, RCC1L, NGFR, ERH, NYX, PRDX2, RPA2, SOST, KPRP, RAB3A, MIA2, GALNTL6, SLC66A1, BAMBI, EGLN2, CNDP2, SLC6A15, TK1, LENEP,
PLEKHA1, MRGPRX2, SPPL3, NSL1, B4GALNT2, APOBEC2, LMBR1L, CDKN3, HSD3B2, FBF1, BPIFB3, C8B, ALDH3A2, EIF4A3, COX15, AIMP2, ZNF646, SPATC1, EXO5, HGFAC, PAPOLG, TCF21, LPAR4, SCN2B, MICAL2,
SLC13A5, ROR2, NSG1, SAMD4A, AMN1, ACVR2B, SDAD1, UBE2L6, DMRT1, ATF4, LANCL3, DPEP2, OBP2B, SCLY, SLC16A13, EMC4, TMPRSS6, FERD3L, ARF6, CLDND2, ANKRD40, PRSS46P, PTGFR, TNS4, KRTCAP2,
EIF2B4, AP2M1, MREG, OTOL1, ZDHHC4, NPAS3, RNF2, TRNT1, LZIC, PIR, TTC21B, SEPTIN14, TSR2, FLJ22184, MYPN, ATP6V0D2, RNASEK, COQ5, ERCC8, YWHAB, DSTYK, BCO1, GAD1, RMI1, SCP2,
NCAPH, RHEBL1, LMO1, ACADVL, BCL2L12, LPIN3, DHX30, QPCT, B4GALNT3, RBM46, ZFAND5, ZC3H11D, BTNL9, TLR6, NEGR1, AP4E1, ROBO2, EXOC6, NPAS1, ITGA2, EXOC3, HPS1, CD177, UBE2H, COQ10B,
G3BP2, METTL16, SPRYD4, RAB17, ARMH1, HES2, CUEDC2, MEX3D, GUCY2D, MGRN1, HNMT, FCGBP, CTNNAL1, ABCF1, CBL, GALNT11, LHFPL4, AP5S1, GPR62, FAHD1, PCDH11X, RARS2, ATPAF2, MFNG, PSMD10,
DPAGT1, MIX23, AP5Z1, MYH11, UBE2Q1, FCRL1, RNF151, VRK2, NCAM2, HSD17B4, TSPAN10, SUPT4H1, MAB21L4, CNOT1, CHMP4C, CHEK1, DOCK2, SLC6A1, ATP6V1B1, DRAP1, LRRC55, DENND10, METTL15, RLIM, GIN1,
NUP88, BCL9L, SPMIP3, ATXN2, PUM1, GUCA2A, TMEFF2, RYR3, PDE10A, VPS28, POSTN, ROPN1L, EPHA5, LYG1, TMCC3, KCNB2, KHDC4, ADCY4, GAD2, SNIP1, ZNF438, DNAJB11, DPM3, KDM8, ATG4A,
RPAP2, ILKAP, NOL8, RBM18, PEX5, STXBP6, F8, RBM8A, MYDGF, PSMC3IP, VWC2, CAND1, MRI1, LRRC25, TMEM164, LCMT1, ZNF444, FGA, UMPS, ZNF354C, ISCA1, SRD5A2, BTBD6, UNG, GPR68,
ZNF334, TRAM2, KLHL10, TSSK4, C1orf35, ZGPAT, RNPEPL1, SALL1, CLIP4, S100A3, CCDC77, MMS22L, TNFAIP3, EPX, IFNK, PAK2, STAMBP, MEGF10, BCR, RABGAP1L, CCNB1, ZNF428, ZNF354A, FCGR2A, CTSS,
PROC, COL11A2, PYROXD2, SI, SERTM1, PFKP, SCRN1, FKBP3, LAMB3, TSPEAR, CD300LF, PDZK1, RPL18A, BNIP3, SEMA6D, DDAH1, SLC5A2, TP53INP2, LDLRAD3, ALK, NDUFA5, TERF2IP, NSUN5, NFXL1, DACH1,
EIF2B1, MACROD1, APOF, CCDC122, SSBP2, SLC35D3, NOXA1, ROR1, SARS1, RUNX1T1, FKBP2, TRIB2, SPTLC1, CNBD2, LYSMD3, SYCN, NELFB, SLC25A30, FMO3, TCEAL9, MBTPS2, C11orf58, SLC29A3, CDT1, NUDT4,
IFRD2, PRR9, SLAIN1, PIAS4, ZPR1, OR5AR1, SLC22A1, C6orf47, THRAP3

Low expression (652):
CFAP97, PGC, MTRFR, NOL4, IL11RA, DPM2, KLHL34, XKR5, SNRNP35, DRC9, EXPH5, SLC7A13, CCNL1, BOC, SLC22A15, GPR179, NCAPG, TRIM6-TRIM34, PPIC, RIN3, ARHGAP42, NBEAL2, MPP7, TGS1, HOXD4,
CLDN22, HEXIM2, OR6K2, SLC2A2, PID1, PRDM6, HDX, SSH1, ZDHHC16, KHSRP, VIPR2, TBX3, PUS7L, SEPTIN2, NPRL3, CPD, TMEM74, MYCT1, WNT6, C12orf71, BBOF1, SLC1A2, CASP8AP2, MALL, MSX1,
EHMT2, SPRR1A, SRD5A3, RING1, TC2N, RHOF, BBS1, PGAM1, PLA2G4F, ZNF469, LIG3, HUS1B, MOCS3, APOA5, LPAR3, LOC102723899, SLC28A1, FGF13, IBA57, ADGRV1, COX4I2, RPL30, HDGFL2, RHPN1, IGFBP5,
FUT4, CCDC28B, ZNF605, TCEAL7, KLRB1, TEX12, NFATC4, AADACL4, PIN1, ZIK1, PMM2, ABT1, SPEF1, QRICH2, RCOR2, POLR2A, SLC12A4, ZNF519, CENPU, TBC1D8B, PSD4, ULBP1, SKIC3, CYP39A1, EP300,
SSBP3, LILRB3, NIPSNAP1, ZBTB4, CXCR4, PHF5A, FOXC1, UQCR11, BYSL, TERF2, TFAM, IL36A, DAND5, KCP, MKKS, TRPM5, CLEC11A, RTTN, TTC36, OASL, CARMIL2, ZDHHC21, DNAAF6, BRDT, PPP1R13B,
TNFSF14, PCID2, ADGRD1, ETFB, RSAD2, CBLN1, AK4, ZMAT2, PSME3, PIGP, CCDC38, NINJ2, MAVS, CUL5, RAMP2, NUP210, SNN, SMCO1, MED13, TSLIG3B, LIMS1, IGF1, NUP153, PYCR1, HP,
YPEL2, HDAC4, ADAM17, USP53, LOC100506944, ZNF354B, CYP2C9, LSP1, CNN3, EXOSC1, RHBDL3, CIMIP4, POLD4, LRRC36, PRORP, SVOPL, XKR8, DYTN, NTRK3, NFIX, SALL3, FAM174A, ARHGEF17, ZNF580, LRRC71,
TSGA10, SELENON, INTS11, FKRP, KRT17, HMGCL, ZW10, ADAMTSL2, GFRAL, HGH1, MC3R, SERPINB12, ANXA11, ASB5, ADAMTS2, SGO2, SCGB1A1, MBD4, IFNE, CABLES1, EPCIP, BEST1, ZPBP, XBP1, AIFM3,
NDUFAF2, RTRAF, ORAI2, MID1, BGN, MYL1, LSM14B, STX6, SLC2A8, MORN1, TEX264, AVPR2, COL19A1, SS18, ANKH, PAK1IP1, PRODH2, DSP, FGF16, CMTM2, CROCC, CHRAC1, LGI4, BUB3, ZNF395,
ARK2C, KRT6B, CASP9, MAPK15, NAP1L3, SPEM2, OR10W1, GPAM, BMP8A, LGALS3, GLUD1, AKT2, COPS5, AGAP1, CD63, CIMAP1D, PAG1, TLE6, RD3, FNIP2, EYA4, RHBDF1, MSS51, PPP4R3B, C16orf86,
AHCTF1, SLC5A8, SLC11A1, PDP2, BICC1, SRSF10, CEACAM20, HAO2, ROS1, TMEM266, DPY19L2, C11orf97, DDX47, CD84, OR4B1, XPC, LRP8, PDE3B, VPS35L, CCDC90B, TMEM71, PLCXD3, MRGPRG, ZBTB42, PEX26,
LCOR, GLIS3, UBE2E1, GZMA, COL4A6, FLNA, ICMT, MGME1, PCGF3, TNKS2, POLE2, KDM4C, ZBTB1, CFAP58, CXXC1, LMF1, E2F4, KCNMB1, PUDP, SLURP1, ZNF277, MAGEB18, CIB3, BATF2, FMN1,
SLC16A9, POLA1, IFT122, USP49, PROK2, FABP12, CDC7, RGS5, CBLN3, UBXN2B, PTX4, BLZF1, COQ4, A4GALT, YBX3, ABCG8, TMT1A, FTMT, WDTC1, TYW2, TMEM220, SMARCD1, EML1, CPNE8, CLYBL,
SPMAP1, BOLA1, SLC26A5, GNG10, LRIF1, RNF144A, RORA, NCCRP1, NDUFAF7, FBXO11, SNW1, OR51T1, GGA3, SLCO6A1, KCNH7, RWDD3, SMARCD2, MICALL1, GPR183, DFFB, PNKP, HDHD3, CDK5RAP2, RBAK, CLDN1,
RBM38, MYSM1, FBXW8, XYLT2, CNRIP1, TCFL5, PLA2G1B, KAT8, MED19, NUDT16L1, BMAL1, GUCY1B1, MARS2, TAS2R10, USP19, EFCAB6, CEBPG, C4orf17, EPB41L4A, KDM6A, ZSWIM7, SLC38A12, ZCCHC3, TRUB1, MSL3,
CFAP221, GRP, TAF15, RAD9A, DECR2, TLR5, FRRS1L, VGLL4, STK38L, ADAMTS12, KCNJ3, PRLR, CNST, GP6, MATN3, KCNG4, VAX2, STMND1, PARPBP, FGF17, DHX34, CAVIN4, PABPC5, IRX2, MVP,
NT5DC1, POU4F3, DNASE1L1, OTUD4, NSUN6, SMG8, ARHGAP17, PIDD1, ACSL1, YPEL1, PPP1R15B, KIFAP3, BCLAF3, RIBC2, CENPK, GPHB5, PSORS1C2, STK31, ZNF18, TEAD1, GLT1D1, ATP6V1G2, C22orf23, DNAH6, DNAL4,
PDGFB, PCBD2, CAMK1G, RFX7, KCNK7, VIT, ZNF319, PRPF40B, PTPRM, CEP72, XCR1, PSIP1, AVL9, NFATC2IP, TMOD3, NSD3, RPS6KA6, COL5A3, CD55, ELAVL1, MFSD2A, XRRA1, HAUS2, IMP4, TAS1R1,
PROM2, ZFYVE21, SGPL1, FZD4, HECW1, KPNA7, CHTF18, TCF19, CRX, ZBTB24, NUDT14, CCDC169-SOHLH2, THY1, C11orf86, DTWD1, OR52B4, RTF1, TGFBR3, TADA2B, IQCK, KLHL38, ING2, AQP11, C8orf76, TSPAN11,
CLEC6A, THAP7, PSMA1, UCN, AMT, MED18, YWHAE, ARHGAP33, TMC3, RTKN2, ARID5A, ERCC6L, LVRN, SIGLEC9, ZNF567, CNDP1, TBCD, SYVN1, ENTR1, ASIC5, MAN2B2, MORC2, WDR77, ABHD14A, SLC9B2,
TNFSF18, GNL2, OR51B6, SH3GL1, CFAP43, HOXB5, C10orf88, RAMAC, POPDC1, KMT5A, IFT81, OPTC, FRAT2, LTN1, CHM, BRPF1, LY6D, S100A4, TEKTL1, PTPN5, IAH1, SNAPC3, PKD1L2, GLTPD2, GPM6A,
CHST14, SH2D4B, ZFP91, MAP4K5, NVL, SKAP1, EFCC1, PHYKPL, CHST4, HIPK3, IGF2R, TNFRSF10A, RGS6, SEMA4A, GPBP1L1, SP8, DNAAF3, PDPN, STARD5, KANK3, GATA5, ZNF652, FYCO1, OIT3, PNMA5,
SETX, ACTL9, SMOC2, MESP2, SSNA1, SUN1, FMNL3, RNF222, HEATR5A, RALGAPB, CEP128, NHERF1, KRABD3, OR52D1, PUSL1, STPG4, NOTCH2, ZNF704, ZNF146, UTP15, MAP3K2, UGCG, C17orf67, ZNF286A, WNT7B,
ERG, RALB, TBC1D1, MFSD12, KLF11, TMEM72, NAALADL1, GPR132, CLINT1, VASN, RRAS2, ZFP1, PRLHR, CNGB3, MYNN, GPR20, THEM5, SHBG, KAT5, ZC3H12A, HOXA2, ATP6V1F, ZNF667, ZC3H7B, BMPR1A,
DDIT3, VEPH1, CYP17A1, ADAM10, DAO, RDH16, DNALI1, NIPAL1, TJAP1, RWDD2A, TRIM8, MAGEA11, ODF2, FSHR, NET1, SEC11A, PDLIM4, FRY, FAM228B, C1QTNF9B, GPR150, KLK7, WNT3, STK25, LDLRAD4,
MITD1, SNRPD2, NOD2, MST1, TMEM237, TGFB1, DCST1, RUNDC3B, TP53I13, ZNF260, IQCJ, LINGO4, ADGRA2, PSME3IP1, CDCA4, CEP295NL, CRIM1, RAI14, XPNPEP1, KIF15, JAK3, LGALS2, PDLIM2, ATP7B, LRCOL1,
GTF2A1, PLA2G5
